distal arthrogryposis type 1
Xenopus laevis, Alliance of Genome Resources disease annotations

A distal arthrogryposis characterized by autosomal domiant inheritance of contractures of the distal regions of the hands and feet with no facial involvement or other anomalies.

Identifier: DOID:0111596
Synonyms: AMCD1; DA1; digitotalar dysmorphism; distal arthrogryposis multiplex congenita, type 1; distal arthrogryposis multiplex congenita, type I; hereditary ulnar drift
Parent terms: is a distal arthrogryposis; is a Congenital Foot Deformities; is a Congenital Hand Deformities
Child terms with annotated genes: distal arthrogryposis type 1A (2); distal arthrogryposis type 1B (2); distal arthrogryposis type 1C (2)
Evidence codes: IEA electronic annotation

Associated genes (2):
- tpm2.L (tropomyosin 2 L homeolog): implicated via orthology, IEA based on TPM2 (Hsa)
- tpm2.S (tropomyosin 2 S homeolog): implicated via orthology, IEA based on TPM2 (Hsa)

Further genes annotated to more specific terms (4):
- mybpc1.S (myosin binding protein C1 S homeolog)
- myl11.S (myosin light chain 11 S homeolog)
- mybpc1.L (myosin binding protein C1 L homeolog)
- myl11.L (myosin light chain 11 L homeolog)
